Factor: ZNF257 (zinc finger protein 257)
Species: Homo sapiens
Database: GTRD 20.06
Method: at least one ChIP-seq meta-cluster of the factor in the promoter, -1000 to +100 bp from the transcription start site

Bound genes (613):
AAMDC ABCA7 ABCD2 ABHD5 AC002310.2 AC005288.1 AC009133.2 AC009403.2 AC010761.2 AC011445.2 AC011815.1 AC012313.7 AC012368.1 AC020922.4 AC026471.4 AC068831.6 AC069185.1 AC073842.2 AC092590.1 AC099684.3 AC104187.1 AC112220.2 ACTG1P25 ACVRL1 AFF1
AGAP3 AIMP2 AKT1 AL118558.3 AL139412.1 AL359915.1 ALG3 ANKRD12 ANKRD26 ANKS6 ANO10 ANO8 AP000347.2 AP001107.5 AP005432.2 AP2A1 APRT ARHGAP18 ARHGAP45 ARHGEF11 ARIH2OS ARL14EP ARL6IP1 ATAD2B ATMIN
ATP23 ATP2A1-AS1 B9D1 BAHD1 BBIP1 BBS4 BCL2L11 BICDL1 BMS1 BORA BRD8 BRIP1 BSG BTNL12P C10orf53 C10orf88B C15orf40 C16orf46 C17orf75 C19orf12 C19orf38 C2CD5 C2orf76 C3orf38 C8orf44
CA11 CADM1 CARF CATSPERG CBFA2T2 CC2D2B CCDC125 CCDC18 CCDC47 CCDC71L CCND1 CCNG1 CCNT1 CCSER2 CDC14B CDH23-AS1 CDK1 CEMP1 CENPL CEP85 CEPT1 CFAP300 CHCT1 CHD2 CMTR2
CNN3 CNOT11 COMMD1 COPS7A COQ8A CORO1C CRAT CREB5 CRIP1P1 CRLF3 CSAD CSNK1E CTC1 CYP20A1 DARS2 DBI DDHD2 DDIT3 DDR1 DDX3P2 DDX42 DEDD DELE1 DENND4B DENND6A
DENND6A-DT DIDO1 DLK2 DLX1 DMAP1 DNAI1 DNM1L DRG2 DUSP22 DVL3 DZIP3 EAF1 ECHDC1 ECHDC2 ECI1 ECSIT EI24 EIF3J EIF3J-DT EIPR1 EMC1-AS1 EMC10 EML4 ENO3 ENSG00000158169
ENSG00000163156 ENSG00000188185 ENSG00000203709 ENSG00000215006 ENSG00000223745 ENSG00000224579 ENSG00000227543 ENSG00000228242 ENSG00000228667 ENSG00000228737 ENSG00000229020 ENSG00000230021 ENSG00000230555 ENSG00000236519 ENSG00000237054 ENSG00000244649 ENSG00000245059 ENSG00000250061 ENSG00000253477 ENSG00000257052 ENSG00000258048 ENSG00000260213 ENSG00000260342 ENSG00000260608 ENSG00000263963
ENSG00000264834 ENSG00000265008 ENSG00000267552 ENSG00000267658 ENSG00000270024 ENSG00000271040 ENSG00000272269 ENSG00000272273 ENSG00000272894 ENSG00000278050 ENSG00000278144 ENSG00000280122 ENSG00000280187 ENSG00000280607 ENSG00000281348 EOLA1 EOLA1-DT EOLA2-DT EPB41 EPB41L2 EPM2A-DT EPS8 ERBB3 ERFE ETV4
F11R FAM133B FAM219A FBXL20 FBXO16 FBXO30 FDFT1 FEZF1-AS1 FGL2 FHOD3 FLAD1 FLI1 FLOT1 FOXA1 FRAS1 FRMD4B FRYL FZD2 G6PC3 GADD45A GALNS GARIN5A GAS2 GBA1 GDF11
GDF15 GEMIN2 GFRA2 GGA2 GINS1 GLI2 GLIPR1 GNAI2 GNAQ GNPNAT1 GOLM2 GORAB GORAB-AS1 GPATCH11 GPBP1 GREM2 GRP GTF2H4 GTF2I GTPBP3 GUSBP11 H2BC15 H4C16 HACL2 HAS2
HEATR5B HIGD2B HINT1 HINT2 HJV HOMER1 HOOK2 HOXC8 HP1BP3 HSD17B4 HSF2 HSF2BP HSPA6 HSPBP1 HTR7P1 IARS1 IFT20 ILRUN INKA2 INTS2 IPO11 IRAK1BP1 IRF9 ITGA3 ITGB3BP
ITPKB ITPR1 JAG1 KANSL2 KCNJ2-AS1 KDM6B KIAA0319L KIAA1586 KIF20A KIF22 KIF23-AS1 KIF2A KLHL11 KLHL27 KMT5C KPNB1 KRT18 KRTCAP2 KTI12 KYAT1 LARS1 LGMN LIMA1 LINC00467 LINC01780
LINC02453 LIPA LIX1L LNPEP LOC105370532 LOC105371240 LOC105371899 LOC105372480 LOC105372705 LRCH1 LRRC58 LRRFIP2 LRRK1 LSG1 LSM14A LTBP4 LYSMD1 MAP3K12 MAPK7 MAZ MBD6 MEAK7 MED18 MELTF METTL6
MFAP3 MFAP4 MIA3 MIR193B MIR3178 MIR4638 MIR4779 MIR5191 MLF2 MNMIP1 MOB1A MOCOS MOCS3 MRPL24 MRPL39 MRPS31P5 MTA3 MTCH2 MTCO3P12 MTMR12 MTMR4 MTND5P11 MZT1 NAA30 NCDN
NDUFV2-AS1 NDUFV3 NEAT1 NEDD4L NFYB NIBAN1 NIPSNAP3B NKIRAS1 NKX2-2 NOL11 NORAD NPAS1 NPTX2 NR1D1 NR2F1-AS1 NRG2 NUP153 NXNL2 ODAD3 OFD1 ORC6 PABPC1 PACC1 PAGR1 PARAIL
PAWR PCLAF PDCD6IP PDP2 PFAS PICART1 PIK3AP1 PIK3R3 PITPNC1 PKP4 PLEKHG5 PLK3 PLPBP PLPP5 POLR1C POLR2I POLR2L PPM1N PPP1R37 PPP1R3F PPP2R3A PRDM1 PRDX1 PREP PRKAB1
PRKAB1-AS1 PRKCA PRKCH-AS1 PRKCSH PROX1 PROX1-AS1 PRPF31 PRPSAP1 PRR14 PSMB4 PSMG2 PTCH1 PTGES3 PTMS PTPDC1 PTPN12 PTPN21 PUM3 QPCTL QSER1 QSOX1 RALBP1 RALGAPA2 RANBP2 RANBP9
RBBP5 RBBP9 RBM23 RBM33 RBM33-DT REPS1 RET RGMB RGS16 RIPK2 RIPOR3-AS1 RMND5B RNF138 RNF167 RNF217 RNU6-453P RPL15 RPL36 RPS15A RPS3P3 RPS7 RSF1 RSL24D1 RSPO2 RXFP4
S100A1 S100A13 S100A4 SAMD4B SAMHD1 SAP30L SAP30L-AS1 SCAMP5 SCP2 SDSL SEC61A1 SELL SET SETD9 SHOC2 SIAH1 SIVA1 SKOR1-AS1 SLC12A7 SLC16A1 SLC18A3 SLC25A11 SLC25A4 SLC25A45 SLC25A48
SLC2A1 SLC2A1-DT SLC9A5 SLCO4C1 SMAD7 SMG5 SNAPC5 SNCAIP SNRPD2 SNX10 SNX4 SPAG5 SPECC1 SPINT2 SPIRE1 SPOP SPTLC2 SPX SREK1 SRRM1 ST3GAL5 ST6GALNAC2 STAG1 STMN4 STUB1
STX6 STX8 SULT1A1 SUMF2 SUPT5H SZRD1 TAF4 TAGLN2 TARBP2 TARS2 TBC1D10B TBC1D20 TBC1D23 TBC1D30 TBCB TBX3 TCAIM TCEANC2 TDP1 TFAP2A TFB1M TFPT TGFB2 THOC2 TINF2
TLE4 TMBIM6 TMED1 TMEM200B TMEM242 TMEM258 TMEM38B TMEM59 TMEM79 TMEM8B TMEM94 TNFAIP1 TNFSF9 TNKS2 TNKS2-DT TOM1 TRAF4 TRAK1 TRAM2-AS1 TRAPPC14 TRAPPC2 TRAPPC2L TRIB3 TRIM41 TRIM46
TRIP12 TRIP4 TSEN2 TSFM TSHZ1 TSLIG3C TSPAN15 TSPAN4 TSPEAR-AS1 TTLL4 TVP23B TWF1 TXNRD2 UBE2D3 UBE2E1 UBE2G1 UBE2G2 UBE2K UBE2Q1 UBE2V1 UBR4 USP2 USP32 VARS2 VCPIP1
VPS33B VPS33B-DT VPS35 VPS51 WARS2-AS1 WDFY3 WDFY3-AS2 WDR12 WDR89 YIPF3 YPEL5 YWHAH ZBBX ZFP36 ZNF18 ZNF268 ZNF271P ZNF3 ZNF345 ZNF354B ZNF391 ZNF440 ZNF446 ZNF462 ZNF529
ZNF549 ZNF566 ZNF566-AS1 ZNF579 ZNF584 ZNF607 ZNF688 ZNF703 ZNF740 ZNF790 ZSCAN16 ZSCAN30 ZSCAN9
